MTIF3 (Homo sapiens): relations recorded in curated interaction databases

MTIF3 interacts with ACAD9 (BioGRID) [PMID 32877691]; ACAT1 (BioGRID) [PMID 32877691]; ACOT1 (BioGRID) [PMID 32877691]; ACOT2 (BioGRID) [PMID 32877691]; AFG3L2 (BioGRID) [PMID 32877691]; AK4 (BioGRID) [PMID 32877691]; ALAS1 (BioGRID) [PMID 32877691]; ANGEL2 (BioGRID) [PMID 32877691]; APOD (IntAct/BioGRID) [PMID 32296183]; ATP5F1B (BioGRID) [PMID 32877691]; ATP5F1D (BioGRID) [PMID 32877691]; ATP5IF1 (BioGRID) [PMID 32877691]; ATP5MF-PTCD1 (BioGRID) [PMID 32877691]; ATP5PB (BioGRID) [PMID 32877691]; ATP5PD (BioGRID) [PMID 32877691]; ATP5PF (BioGRID) [PMID 32877691]; ATPAF1 (BioGRID) [PMID 32877691]; BCL2L1 (IntAct/BioGRID) [PMID 32296183]; BCS1L (BioGRID) [PMID 32877691]; BMP10 (IntAct/BioGRID) [PMID 32296183]; BPIFA1 (IntAct/BioGRID) [PMID 32296183]; BRICD5 (IntAct/BioGRID) [PMID 32296183]; CABP7 (IntAct/BioGRID) [PMID 32296183]; CARS2 (BioGRID) [PMID 32877691]; CD47 (IntAct/BioGRID) [PMID 32296183].
MTIF3 interacts with CDIPT (IntAct/BioGRID) [PMID 32296183]; CDS2 (IntAct/BioGRID) [PMID 32296183]; CGRRF1 (IntAct/BioGRID) [PMID 32296183]; CLDND2 (IntAct/BioGRID) [PMID 32296183]; CLEC7A (IntAct/BioGRID) [PMID 32296183]; CLPX (BioGRID) [PMID 32877691]; CMTM5 (IntAct/BioGRID) [PMID 32296183]; COG3 (BioGRID) [PMID 35831314]; COL4A5 (IntAct/BioGRID) [PMID 32296183]; COQ8A (IntAct/BioGRID) [PMID 32296183]; COX4I1 (BioGRID) [PMID 32877691]; CRYZ (BioGRID) [PMID 32877691]; CS (BioGRID) [PMID 32877691]; CTXN3 (IntAct/BioGRID) [PMID 32296183]; CXCL9 (IntAct/BioGRID) [PMID 32296183]; CYBC1 (IntAct/BioGRID) [PMID 32296183]; CYP4F2 (IntAct/BioGRID) [PMID 32296183]; CZIB (BioGRID) [PMID 35831314]; DAP3 (BioGRID) [PMID 32877691]; DBT (BioGRID) [PMID 32877691]; DHX30 (BioGRID) [PMID 32877691]; DLAT (BioGRID) [PMID 32877691]; DLST (BioGRID) [PMID 32877691]; ECHS1 (BioGRID) [PMID 32877691]; ELAC2 (BioGRID) [PMID 32877691].
MTIF3 interacts with EPGN (IntAct/BioGRID) [PMID 32296183]; ERAL1 (BioGRID) [PMID 32877691]; ETFA (BioGRID) [PMID 32877691]; ETFB (BioGRID) [PMID 32877691]; FASTKD2 (BioGRID) [PMID 32877691]; FASTKD5 (BioGRID) [PMID 32877691]; FBXO7 (BioGRID) [PMID 27503909]; FETUB (IntAct/BioGRID) [PMID 32296183]; FLAD1 (BioGRID) [PMID 32877691]; FXYD3 (IntAct/BioGRID) [PMID 32296183]; FXYD6 (BioGRID) [PMID 32296183]; GADD45GIP1 (BioGRID) [PMID 32877691]; GATB (BioGRID) [PMID 32877691]; GATC (BioGRID) [PMID 32877691]; GLS (BioGRID) [PMID 32877691]; GLUD1 (BioGRID) [PMID 32877691]; GRSF1 (BioGRID) [PMID 32877691]; GTPBP10 (BioGRID) [PMID 32877691]; GUF1 (BioGRID) [PMID 32877691]; HADHA (BioGRID) [PMID 32877691]; HARS2 (BioGRID) [PMID 32877691]; HINT2 (BioGRID) [PMID 32877691]; HNRNPA3 (BioGRID) [PMID 32877691]; HNRNPAB (BioGRID) [PMID 32877691]; HNRNPDL (BioGRID) [PMID 32877691].
MTIF3 interacts with HNRNPK (BioGRID) [PMID 32877691]; HNRNPL (BioGRID) [PMID 32877691]; HNRNPR (BioGRID) [PMID 32877691]; HNRNPUL1 (BioGRID) [PMID 32877691]; HSDL2 (BioGRID) [PMID 32877691]; HSFX1 (IntAct/BioGRID) [PMID 32296183]; HSFX2 (IntAct/BioGRID) [PMID 32296183]; HTATIP2 (IntAct/BioGRID) [PMID 32296183]; IARS2 (BioGRID) [PMID 32877691]; IBA57 (BioGRID) [PMID 32877691]; ITGB2 (IntAct/BioGRID) [PMID 32296183]; JAGN1 (IntAct/BioGRID) [PMID 32296183]; KGD4 (BioGRID) [PMID 32877691]; LAPTM4B (IntAct/BioGRID) [PMID 32296183]; LARS2 (BioGRID) [PMID 32877691]; LAT (IntAct/BioGRID) [PMID 32296183]; LDLR (IntAct/BioGRID) [PMID 32296183]; LETM1 (BioGRID) [PMID 32877691]; LHFPL5 (IntAct/BioGRID) [PMID 32296183]; LRPPRC (BioGRID) [PMID 32877691]; MAPK1 (IntAct/BioGRID) [PMID 21988832]; MAPT (IntAct) [PMID 35063084]; MDH2 (BioGRID) [PMID 32877691]; MGME1 (BioGRID) [PMID 32877691]; MGST3 (IntAct/BioGRID) [PMID 32296183].
MTIF3 interacts with MMAB (BioGRID) [PMID 32877691]; MRFAP1 (IntAct/BioGRID) [PMID 32296183]; MRM3 (BioGRID) [PMID 32877691]; MRPL1 (BioGRID) [PMID 32877691]; MRPL10 (BioGRID) [PMID 32877691]; MRPL12 (BioGRID) [PMID 32877691]; MRPL13 (BioGRID) [PMID 32877691]; MRPL14 (BioGRID) [PMID 32877691]; MRPL15 (BioGRID) [PMID 32877691]; MRPL16 (BioGRID) [PMID 32877691]; MRPL17 (BioGRID) [PMID 32877691]; MRPL18 (BioGRID) [PMID 32877691]; MRPL19 (BioGRID) [PMID 32877691]; MRPL2 (BioGRID) [PMID 32877691]; MRPL20 (BioGRID) [PMID 32877691]; MRPL21 (BioGRID) [PMID 32877691]; MRPL22 (BioGRID) [PMID 32877691]; MRPL23 (BioGRID) [PMID 32877691]; MRPL24 (BioGRID) [PMID 32877691]; MRPL27 (BioGRID) [PMID 32877691]; MRPL28 (BioGRID) [PMID 32877691]; MRPL3 (BioGRID) [PMID 32877691]; MRPL30 (BioGRID) [PMID 32877691]; MRPL37 (BioGRID) [PMID 32877691]; MRPL38 (BioGRID) [PMID 32877691].
MTIF3 interacts with MRPL39 (BioGRID) [PMID 32877691]; MRPL4 (BioGRID) [PMID 32877691]; MRPL40 (BioGRID) [PMID 32877691]; MRPL41 (BioGRID) [PMID 32877691]; MRPL42 (BioGRID) [PMID 32877691]; MRPL43 (BioGRID) [PMID 32877691]; MRPL44 (BioGRID) [PMID 32877691]; MRPL45 (BioGRID) [PMID 32877691]; MRPL46 (BioGRID) [PMID 32877691]; MRPL47 (BioGRID) [PMID 32877691]; MRPL48 (BioGRID) [PMID 32877691]; MRPL49 (BioGRID) [PMID 32877691]; MRPL50 (BioGRID) [PMID 32877691]; MRPL51 (BioGRID) [PMID 32877691]; MRPL52 (BioGRID) [PMID 32877691]; MRPL53 (BioGRID) [PMID 32877691]; MRPL55 (BioGRID) [PMID 32877691]; MRPL58 (BioGRID) [PMID 32877691]; MRPL9 (BioGRID) [PMID 32877691]; MRPS10 (BioGRID) [PMID 32877691]; MRPS11 (BioGRID) [PMID 32877691]; MRPS14 (BioGRID) [PMID 32877691]; MRPS16 (BioGRID) [PMID 32877691]; MRPS17 (BioGRID) [PMID 32877691]; MRPS18A (BioGRID) [PMID 32877691].
MTIF3 interacts with MRPS18B (BioGRID) [PMID 32877691]; MRPS18C (BioGRID) [PMID 32877691]; MRPS2 (BioGRID) [PMID 32877691]; MRPS21 (BioGRID) [PMID 32877691]; MRPS22 (BioGRID) [PMID 32877691]; MRPS23 (BioGRID) [PMID 32877691]; MRPS24 (BioGRID) [PMID 32877691]; MRPS25 (BioGRID) [PMID 32877691]; MRPS26 (BioGRID) [PMID 32877691]; MRPS27 (BioGRID) [PMID 32877691]; MRPS28 (BioGRID) [PMID 32877691]; MRPS30 (BioGRID) [PMID 32877691]; MRPS31 (BioGRID) [PMID 32877691]; MRPS33 (BioGRID) [PMID 32877691]; MRPS34 (BioGRID) [PMID 32877691]; MRPS35 (BioGRID) [PMID 32877691]; MRPS5 (BioGRID) [PMID 32877691]; MRPS6 (BioGRID) [PMID 32877691]; MRPS7 (BioGRID) [PMID 32877691]; MRPS9 (BioGRID) [PMID 32877691]; MRRF (BioGRID) [PMID 33961781]; MS4A1 (IntAct/BioGRID) [PMID 32296183]; MTERF3 (BioGRID) [PMID 32877691]; MTIF2 (BioGRID) [PMID 32877691]; MTNAP1 (BioGRID) [PMID 32877691].
MTIF3 interacts with MTPAP (BioGRID) [PMID 32877691]; NAT8 (IntAct/BioGRID) [PMID 32296183]; NDRG4 (IntAct/BioGRID) [PMID 32296183]; NDUFA12 (BioGRID) [PMID 32877691]; NDUFA2 (BioGRID) [PMID 32877691]; NDUFA5 (BioGRID) [PMID 32877691]; NDUFA6 (BioGRID) [PMID 32877691]; NDUFA7 (BioGRID) [PMID 32877691]; NDUFA9 (BioGRID) [PMID 32877691]; NDUFAB1 (BioGRID) [PMID 32877691]; NDUFAF2 (BioGRID) [PMID 32877691]; NDUFAF4 (BioGRID) [PMID 32877691]; NDUFS1 (BioGRID) [PMID 32877691]; NDUFS2 (BioGRID) [PMID 32877691]; NDUFS3 (BioGRID) [PMID 32877691]; NDUFS4 (BioGRID) [PMID 32877691]; NDUFS6 (BioGRID) [PMID 32877691]; NDUFS7 (BioGRID) [PMID 32877691]; NDUFS8 (BioGRID) [PMID 32877691]; NDUFV1 (BioGRID) [PMID 32877691]; NDUFV2 (BioGRID) [PMID 32877691]; NDUFV3 (BioGRID) [PMID 32877691]; NFS1 (BioGRID) [PMID 32877691]; NIPSNAP1 (BioGRID) [PMID 32877691]; NME4 (BioGRID) [PMID 32877691].
MTIF3 interacts with NNT (BioGRID) [PMID 32877691]; OGDH (BioGRID) [PMID 32877691]; ORMDL3 (IntAct/BioGRID) [PMID 32296183]; OXA1L (BioGRID) [PMID 32877691]; PAM16 (BioGRID) [PMID 32877691]; PAXIP1 (BioGRID) [PMID 22990118]; PDE12 (BioGRID) [PMID 32877691]; PDHA1 (BioGRID) [PMID 32877691]; PDHB (BioGRID) [PMID 32877691]; PDK1 (BioGRID) [PMID 32877691]; PDK3 (BioGRID) [PMID 32877691]; PEA15 (BioGRID) [PMID 24710276]; PLN (IntAct/BioGRID) [PMID 32296183]; PLP1 (IntAct/BioGRID) [PMID 32296183]; PNPLA8 (BioGRID) [PMID 32877691]; PNPT1 (BioGRID) [PMID 32877691]; POLG (BioGRID) [PMID 32877691]; POLRMT (BioGRID) [PMID 32877691]; PPA2 (BioGRID) [PMID 32877691]; PPIF (BioGRID) [PMID 32877691]; PRH1 (BioGRID) [PMID 32296183]; PRH2 (BioGRID) [PMID 32296183]; PRORP (BioGRID) [PMID 32877691]; PTCD3 (BioGRID) [PMID 32877691]; PYCR1 (BioGRID) [PMID 32877691].
MTIF3 interacts with PYCR2 (BioGRID) [PMID 32877691]; QRSL1 (BioGRID) [PMID 32877691]; RBFA (BioGRID) [PMID 32877691]; RBMX (BioGRID) [PMID 32877691]; RPRM (IntAct/BioGRID) [PMID 32296183]; SCD (IntAct/BioGRID) [PMID 32296183]; SELENOK (IntAct/BioGRID) [PMID 32296183]; SEMG1 (BioGRID) [PMID 33961781]; SEMG2 (BioGRID) [PMID 33961781]; SERP1 (IntAct/BioGRID) [PMID 32296183]; SERP2 (IntAct/BioGRID) [PMID 32296183]; SERTM1 (IntAct/BioGRID) [PMID 32296183]; SHMT2 (BioGRID) [PMID 32877691]; SIAH1 (IntAct/BioGRID) [PMID 25416956]; SLC30A9 (BioGRID) [PMID 32877691]; SLIRP (BioGRID) [PMID 32877691]; SNX2 (IntAct/BioGRID) [PMID 32296183]; SPANXN2 (IntAct/BioGRID) [PMID 32296183]; STARD4 (IntAct/BioGRID) [PMID 32296183]; STATH (IntAct/BioGRID) [PMID 32296183]; STOML2 (BioGRID) [PMID 32877691]; STRIT1 (IntAct) [PMID 32296183]; STX3 (IntAct/BioGRID) [PMID 32296183]; STX6 (IntAct/BioGRID) [PMID 32296183]; SUCLA2 (BioGRID) [PMID 32877691].
MTIF3 interacts with SUPV3L1 (BioGRID) [PMID 32877691]; SYNCRIP (BioGRID) [PMID 32877691]; TACO1 (BioGRID) [PMID 32877691]; TEFM (BioGRID) [PMID 32877691]; TFAM (BioGRID) [PMID 32877691]; THBD (IntAct/BioGRID) [PMID 32296183]; THEM4 (BioGRID) [PMID 32877691]; THG1L (BioGRID) [PMID 32877691]; THSD7B (IntAct/BioGRID) [PMID 32296183]; TIMM44 (BioGRID) [PMID 32877691]; TMED8 (IntAct/BioGRID) [PMID 32296183]; TMEM109 (IntAct/BioGRID) [PMID 32296183]; TMEM11 (IntAct/BioGRID) [PMID 32296183]; TMEM128 (IntAct/BioGRID) [PMID 32296183]; TMEM147 (IntAct/BioGRID) [PMID 32296183]; TMEM176A (IntAct/BioGRID) [PMID 32296183]; TMEM218 (IntAct/BioGRID) [PMID 32296183]; TMEM239 (IntAct/BioGRID) [PMID 32296183]; TMEM242 (IntAct/BioGRID) [PMID 32296183]; TMEM243 (IntAct/BioGRID) [PMID 32296183]; TMEM254 (IntAct/BioGRID) [PMID 32296183]; TMEM42 (IntAct/BioGRID) [PMID 32296183]; TMEM97 (IntAct/BioGRID) [PMID 32296183]; TRARG1 (BioGRID) [PMID 32296183]; TRMT10C (BioGRID) [PMID 32877691].
MTIF3 interacts with TRMT5 (BioGRID) [PMID 32877691]; TRMT61B (BioGRID) [PMID 32877691]; TRUB2 (BioGRID) [PMID 32877691]; TSFM (BioGRID) [PMID 32877691]; TSPAN33 (IntAct/BioGRID) [PMID 32296183]; TUFM (IntAct/BioGRID) [PMID 32296183]; TWNK (BioGRID) [PMID 32877691]; UNC50 (IntAct/BioGRID) [PMID 32296183]; VAMP4 (IntAct/BioGRID) [PMID 32296183]; VARS2 (BioGRID) [PMID 32877691]; VEZT (BioGRID) [PMID 32296183]; VKORC1L1 (IntAct/BioGRID) [PMID 32296183]; VWA8 (BioGRID) [PMID 32877691]; WARS2 (BioGRID) [PMID 32877691]; YIPF6 (IntAct/BioGRID) [PMID 32296183]; ZDHHC15 (IntAct/BioGRID) [PMID 32296183]; ZNF202 (IntAct/BioGRID) [PMID 32296183]; ZRANB1 (BioGRID) [PMID 35944360].